regulation of cytokine-mediated signaling pathway
Homo sapiens, miEAA, miRPathDB GO Biological process mature

microRNAs (11):
hsa-miR-155-5p, hsa-miR-520d-5p, hsa-miR-203a-3p, hsa-miR-451a, hsa-miR-125a-5p, hsa-miR-146a-5p, hsa-miR-29a-3p, hsa-miR-17-5p, hsa-miR-34a-5p, hsa-miR-223-3p, hsa-miR-524-5p
